Organism: Mus musculus
Source: Alliance of Genome Resources disease annotations
Evidence codes: IEA electronic annotation; TAS traceable author statement

Associated genes (1):
- Rpgrip1 (retinitis pigmentosa GTPase regulator interacting protein 1): implicated, TAS (Rpgrip1<tm1Tili>) PMID:12651948; TAS (Rpgrip1<nmf247>) PMID:28859131; TAS (Rpgrip1<tvrm111>) PMID:28859131 | implicated via orthology, IEA based on RPGRIP1 (Hsa)

Disease: Leber congenital amaurosis 6
A Leber congenital amaurosis that is characterized by early photophobia, hypermetropia less than +7 diopters, and visual acuity in the range of 20/400 to count fingers and has material basis in mutation in the RPGRIP1 gene on chromosome 14q11.
Identifier: DOID:0110329
Synonyms: LCA6
Parent terms: is a autosomal recessive disease; is a Leber congenital amaurosis
